Reduced circulating 4-Hydroxyphenylpyruvate dioxygenase activity
Homo sapiens, Human Phenotype Ontology gene annotations

Activity or concentration of 4-hydroxyphenylpyruvate dioxygenase in the blood circulation below the lower limit of normal.

Identifier: HP:0003637
Synonyms: Reduced 4-Hydroxyphenylpyruvate dioxygenase level; Reducted HPPD activity
Parent terms: is a Abnormal circulating enzyme concentration or activity

Genes with this phenotype in their diseases (1):
- HPD (4-hydroxyphenylpyruvate dioxygenase): Tyrosinemia type 3 (ORPHA:69723, obligate)
